Organism: Homo sapiens
Source: Harmonizome dataset HumanCyc Pathways
Set type: pathway
Association: protein-pathway associations from curated pathways
Measurement: association by literature curation

Genes (15):
ACAA2, ACOX2, AKR1D1, AMACR, BAAT, CYP27A1, CYP2R1, CYP7A1, CYP8B1, HSD17B4, HSD3B7, POR, SCP2, SLC27A2, SLC27A5

Gene set: bile acid biosynthesis, neutral pathway
Link: http://humancyc.org/HUMAN/NEW-IMAGE?type=PATHWAY&object=PWY-6061
